Organism: Danio rerio
Source: Alliance of Genome Resources disease annotations
Evidence codes: IEA electronic annotation

Associated genes (22):
- adrb2a (adrenoceptor beta 2, surface a): implicated via orthology, IEA based on ADRB2 (Hsa)
- adrb2b (adrenoceptor beta 2, surface b): implicated via orthology, IEA based on ADRB2 (Hsa)
- apoa1a (apolipoprotein A1a): implicated via orthology, IEA based on APOA1 (Hsa)
- apoa1b (apolipoprotein A1b): implicated via orthology, IEA based on APOA1 (Hsa)
- apoba (apolipoprotein Ba): implicated via orthology, IEA based on APOB (Hsa)
- apobb.1 (apolipoprotein Bb, tandem duplicate 1): implicated via orthology, IEA based on APOB (Hsa)
- apobb.2 (apolipoprotein Bb, tandem duplicate 2): implicated via orthology, IEA based on APOB (Hsa)
- apoea (apolipoprotein Ea): implicated via orthology, IEA based on Apoe (Rno)
- apoeb (apolipoprotein Eb): implicated via orthology, IEA based on Apoe (Rno)
- ephx2 (epoxide hydrolase 2, cytoplasmic): implicated via orthology, IEA based on EPHX2 (Hsa)
- ghra (growth hormone receptor a): implicated via orthology, IEA based on GHR (Hsa)
- ghrb (growth hormone receptor b): implicated via orthology, IEA based on GHR (Hsa)
- ldlra (low density lipoprotein receptor a): implicated via orthology, IEA based on LDLR (Hsa), Ldlr (Mmu)
- ldlrb (low density lipoprotein receptor b): implicated via orthology, IEA based on LDLR (Hsa), Ldlr (Mmu)
- mmp9 (matrix metallopeptidase 9): marker via orthology, IEA based on MMP9 (Hsa)
- mttp (microsomal triglyceride transfer protein): implicated via orthology, IEA based on MTTP (Hsa)
- pcsk9 (proprotein convertase subtilisin/kexin type 9): implicated via orthology, IEA based on PCSK9 (Hsa)
- pon2 (paraoxonase 2): implicated via orthology, IEA based on PON2 (Hsa)
- ppp1r17 (protein phosphatase 1 regulatory subunit 17): implicated via orthology, IEA based on PPP1R17 (Hsa)
- rbp4 (retinol binding protein 4, plasma): marker via orthology, IEA based on RBP4 (Hsa)
- serpine1 (serpin peptidase inhibitor, clade E (nexin, plasminogen activator inhibitor type 1), member 1): marker via orthology, IEA based on SERPINE1 (Hsa)
- zgc:172295 (zgc:172295): implicated via orthology, IEA based on Gk (Rno)

Further genes annotated to more specific terms (2):
ldlrap1a, ldlrap1b

Disease: familial hypercholesterolemia
A familial hyperlipidemia characterized by very high levels of low-density lipoprotein (LDL) and early cardiovascular disease.
Identifier: DOID:13810
Synonyms: APOA2-RELATED CONDITION; familial hyperbetalipoproteinaemia; familial hypercholesteremia; familial hypercholesterolemias; FH; FHC
Parent terms: is a Hypercholesterolemia; is a Hyperlipoproteinemia Type II
Child terms with annotated genes: autosomal recessive hypercholesterolemia (2)
